Organism: Homo sapiens
Source: Enrichr library ChEA 2022
Set type: target genes near binding peaks of a transcription factor in ChIP experiments
Resource: https://maayanlab.cloud/chea3/

Genes (326):
RPL3, TUBGCP4, VDAC2, NFX1, LIMK2, CBR4, ZNF148, ARRDC1, PRR15, PICALM, NDRG1, PJA1, TSPYL1, GSS, ARL4A, ARID3B, NPTN, ADAMTS6, UGT1A10, CD55, KIAA0753, MDC1, ENC1, TGM2, ACTB,
MNS1, AGPAT1, RASAL2, SSBP3, RAB6A, PPP1R13L, KCNK1, ATXN1, MAP3K14, ETFA, LITAF, ANXA2, MBNL1, MRPS24, IRF2BP2, EDN1, KLF5, TNIP1, SERPINB7, CCNL1, MRPL14, IVL, B3GNT5, GMNN, DHRS3,
CD151, AKR1C2, CHD2, CDC42BPA, NEK9, STK17A, RAB11FIP2, EEF1A1, SVIL, ITGBL1, NUDT21, LSM5, BNC1, MAP3K7, DEDD, SLC4A11, ALCAM, TJP2, TTF1, DNTTIP1, MAFK, WDFY3, SIN3A, ITGA2, SLC16A1,
TMEM45B, BBS9, SPAG9, THRAP3, CLSTN1, CAMKK1, ZDHHC3, OGFOD1, INPP5A, SFN, DSC2, EDIL3, CDC42EP4, IGFBP3, DIS3L, YY1, SMOX, HNRNPA2B1, INSIG2, ABHD2, UPP1, GPRC5A, PHLDA1, RPL27, TRUB2,
RIOK1, ZFP91, CYP27C1, KRT15, EFNA1, SMAD1, BTG2, STARD13, PLS3, GRHL3, SMAD7, TOMM40, TIMM22, LYPD1, RBPJ, RPL22L1, TINAGL1, SLC7A1, JMJD1C, ECT2, SNRPE, FHL2, BCAT1, PTEN, OLR1,
PTPN21, GPR87, TMEM63A, SREBF1, ACOT9, NFE2L1, GGPS1, BLOC1S2, ID3, HOMER1, NCOR1, MMP10, LYRM4, S100A2, TGIF1, S100A10, FST, METTL2A, CERK, ZNF410, UBTD1, SACM1L, MBNL2, SAMD9, PMEPA1,
CDC6, FAM53B, CLCF1, TP53BP2, UGT1A1, TMEM87B, MAPK8, BLCAP, SLC5A3, LTBP2, DSTN, TDRD3, PPP2R5A, DPM1, PTHLH, RAB38, TP53, ABLIM1, CCDC47, AFF4, TAF1A, CLK2, SERF1A, ATP11A, FGD4,
ARL14, SYTL2, MRPL15, FAR1, TMEFF1, KRT17, TPD52, UGT1A4, DDX42, PNPLA2, ATAD2, TFDP2, RAD9A, TOR1AIP1, COP1, TRIM32, MAP7, THADA, LAMC2, BCAM, FUBP3, IVNS1ABP, PLCXD2, UBC, CBX3,
LAMB3, MTMR11, RNF5, SGPL1, VPS13C, PTGFRN, EIF5, NUTF2, SEC22B, TALDO1, METTL2B, ETS2, CDC42EP3, PEX13, CYP2E1, RASA2, LIN7C, TUBB, HCFC1R1, LTBP3, ABCA5, RGS10, DNAJB2, HS3ST2, IL1R1,
DENND4A, RAPGEF1, NALCN, F11R, SPRR1B, TSPAN15, TAF5L, MRPS6, PGBD3, HNRNPR, UGT1A6, SCN7A, PTPRU, SNAI2, AGPS, UGT1A9, TNC, ID1, SRI, TXNRD1, AP2B1, CD59, CYB5D1, ANXA1, SKIL,
TSPAN4, ATP6V1E1, MT2A, ZC3H12A, PABPC3, SNRPD3, EHBP1, ENAH, DSG2, UGT1A8, GNG12, MICALL1, SUSD1, KRT7, KLF6, UGT1A5, STON2, EIF4E, MSH3, UGT1A3, MMS19, EMP1, FUT8, RTN4, KRT14,
SIGIRR, TBCE, THBS1, EXO1, SERPINB2, THOC6, UGT1A7, PTGES, FANK1, MDFIC, PLXNA2, ANXA4, MOCS3, MRPL18, ZNFX1, TCP1, DST, TMOD3, NFATC3, KRT13, URB2, PTPRK, CLPTM1, FURIN, PCSK5,
CDKN1A, MYO6, BTG1, RYBP, RBMS1, CALM3, TES, KRT19, SERPINE1, GAD1, UACA, F2RL1, CHD9, BAIAP2L1, RAP2B, ZBTB35, ARHGEF10, CASP1, RPLP2, COQ4, ZNF207, GTF2H2, RAP2A, ZC3H13, ITGA4,
MOAP1

Set: SMAD4 19686287 ChIP-ChIP HaCaT Human
Study: PMID:19686287
